Organism: Homo sapiens
Source: ChEA3 tissue library, brain
Content: genes co-expressed with the factor in samples of this tissue

Co-expressed genes (300):
INHBA, FN1, CAVIN1, LTBP2, FOXL1, EHD2, FBN1, COL4A1, MYOF, CPA4, TBX18, EFEMP2, ACTN1, IGFBP7, MMP14, TPM2, TGFBR2, ITGB1, COL4A2, TRAM2, SERPINA9, TPM4, COPZ2, MYL9, PHLDA2,
CFH, APCDD1L, MEDAG, TGFB1, LGALS1, MYH9, QSOX1, NID2, ITGA11, COL1A1, NIBAN2, CCN1, CCN2, LOXL2, RCN3, LOXL1, CAV1, POSTN, PLP2, ECE1, LAMB1, WDR1, KLF2, PIEZO1, TLN1,
ADAMTSL1, FSTL3, ITGBL1, CD109, ITGA5, COL8A1, CDKN2B, TIMP1, NID1, SHC1, IGFBP4, ANPEP, GLIPR1, CAPN2, CD248, COL6A2, CRIM1, IER3, SERPINE1, CSPG4, BMP1, ENG, CAV2, SCARF2, TNFRSF10D,
P4HB, S100A11, LAMP1, LIF, RRBP1, CTHRC1, FBLIM1, LOX, TNFRSF12A, THBS1, CLIC4, STC2, ZNF469, RTL3, MSN, LAMC1, COL7A1, CCDC80, MVP, DDR2, CREB3L1, SLC16A3, ECM1, FURIN, PDGFRB,
CD151, S100A6, GJD3, COL13A1, VCL, IGFBP1, FKBP10, SPOCD1, PTGER2, LTBP3, RHOC, EMP3, LAMA4, CDKN2A, TGFB1I1, SRGN, PAPSS2, MYO1C, GREM1, EVA1B, PXDN, ITGA3, AHR, CAVIN3, ACTN4,
TSKS, GATA6, GPAA1P1, IL1R1, MXRA8, S100A16, TXNDC5, C5orf46, MLPH, TAGLN, GALNT10, TCIRG1, COL5A1, PLOD1, CDSN, GALNT5, SIX1, ELK3, TAGLN2, KDELR3, FBLN2, EHBP1L1, NT5E, SERPINH1, SPARC,
AMIGO2, ZYX, COL1A2, OR4K11P, CKAP4, DCBLD2, IGFBP6, LASP1, PVR, SSC5D, ETS1, PCOLCE, SYDE1, CALR, RRAS, SEC61A1, EMP1, COL6A3, GNG12, RPS27A, TNFRSF1A, RP11-64D22.5, PLAT, OR2W1, EPSTI1,
EMILIN1, FRMD6, PEAR1, VASN, PLXND1, OLFML2A, FAP, BGN, UCN2, MT1JP, ADAM12, FSTL1, CHPF2, THBS2, TIMP2, MMP2, FXYD5, IL4R, PLOD2, FLNA, GALNT2, CD63, COL5A2, AC018634.9, PLAU,
TAP2, PDIA3, SEC24D, ANXA1, FHL2, CAP1, ACTG2, PTGER4, PLAUR, TMCO4, TSPO, SLC4A2, LRP10, STEAP3, DAB2, RP11-453N3.1, MFGE8, PDLIM7, GRN, KANK2, COL6A1, NNMT, MARVELD1, MYL12A, ADAMTS12,
STING1, FAM114A1, ABI3BP, FAM120A, ITPR3, NTN4, ITGB3, SMTN, ERGIC1, WWTR1, FLNC, PRSS23, LMO7, MXRA5, CD59, ITGB5, CYP1B1, NIBAN1, BCL9L, SLC12A4, MGAT1, TBX2, EIF4G1, MSC, FAM43A,
PXN, IRAK1, PERM1, TGFBI, ADAMTS2, ARHGDIA, FNDC1, AOX1, F2RL1, SNED1, IQGAP1, SNAI2, SLFN5, HEXB, AHNAK, DCSTAMP, IGF2R, ANKRD52, DNASE1L1, KIRREL1, PARVA, DSTN, ADAM19, CHPF, TOR4A,
LAMA2, SGMS2, FAM20C, EFEMP1, PPIB, HSPG2, HDLBP, GIPC3, ERAP2, SH2B3, PLEC, CAST, P3H1, OSMR, PALM2AKAP2, MYOCD, CALU, GFPT2, S100A3, FLNB, ABCC1, ATP8B1, KRT34, DCBLD1, ARPC1B

Transcription factor: FOXC2 (forkhead box C2)
